# abnormal body weight

Organism: Mus musculus (genes given as human orthologs)
Source: Harmonizome dataset MPO Gene-Phenotype Associations
Set type: phenotype
Association: gene-phenotype associations from phenotyping studies of knockout mice
Measurement: association by various assays depending on phenotype

anomaly in average weight compared to controls (Mammalian Phenotype Ontology, MP_0001259)

Genes (1603):
MIB2, CD151, GRIN2D, MAP2K2, PGLYRP3, SERP1, EHD1, KSR2, SLC30A4, ERCC6, PPARGC1A, HNF4G, KMT2E, AGRP, GLG1, NEURL2, NR5A1, ANKRD26, KISS1, GJA1, NDUFS6, SMAD7, PRSS8, PRLHR, DRG2,
BCS1L, SHOX2, ACOT13, EIF4H, RUNX3, HTR3A, BNIP3L, PLEC, LAMA4, ELK4, CAMK4, TET2, SIRT6, CYP27B1, WFS1, FGFR2, CBS, GNG3, POU4F3, KALRN, SH3GL2, FIG4, TRAF2, FEZ1, SHH,
SLC6A5, PPARGC1B, NLRX1, SLC5A1, TIMP3, CST6, DOK1, INPP5D, NRG2, UGT8, NHERF4, PRKAB1, RHCG, ATP6V0A4, TREX1, ADK, ADRA1B, MYH11, EGR2, LDLR, ATG7, PRKCI, SLIT3, HMGA2, SLC5A2,
ATP8A2, UBE3A, LRIG2, BRCA1, SERINC1, UCP1, EIF3M, SGCB, ATP8B1, MARK3, ESRRA, HCRT, B3GALT2, HCN4, STUB1, PTPN6, LASP1, HELT, PPP1R13B, FAH, SOCS2, B4GALT1, DNM3OS, FUOM, HTR6,
XRCC6, NRN1, FOXA1, GRIK2, RAD18, SLC18A2, NR1I3, GABBR2, SLC6A2, KISS1R, GPR26, HELLS, NODAL, ETS1, ANKS1B, SLC12A1, TCF4, LCLAT1, AQP11, PASK, OMA1, CFL2, STX1A, GHRHR, DUSP1,
TARBP2, TFR2, ZBTB20, PPARA, TNF, ADAM17, PLCB1, KEAP1, SFTPC, ATP2B2, ACTG1, AHNAK, RNF8, TCF7L2, PNLIP, EIF2AK3, LRRC7, GPR132, PKP3, GALP, CXCL14, AHR, GGA3, COMP, IL6,
CELSR1, SFRP1, RIGI, B9D1, BBS2, C3, ABL2, BASP1, HPRT1, POR, DPP4, PSEN1, MBOAT4, POSTN, PTPN13, ENPP1, MPV17, OSTM1, TRIB1, TTN, CTNNA2, NPY, SPG7, OVOL1, NFIL3,
SEMA3A, SH3PXD2B, MEST, SGK1, FKBP8, MCHR1, IL17RE, CHD1, SYT2, MIGA2, SLC14A2, CERK, IGFALS, PLP1, SGCG, BAX, LIPI, PRKRA, SPRED2, LRTOMT, PROKR2, ORAI1, ENG, CIDEC, FAM20C,
KCNJ6, ATE1, NEGR1, PATZ1, ATF5, FGF14, WASF1, KCNK5, ACP2, SLITRK1, EIF6, BMP7, CACNA1G, SCN8A, CKS1B, COL4A4, HERC3, ANK2, SRA1, EVX2, RGS10, PITX3, USP24, PPP3CB, TSFM,
FGF8, SSTR5, GATM, TMEM68, DNAJC5, RELN, ANP32B, HSPA4L, TUT4, NMU, SCN4A, CNR1, DAGLA, DNAJC3, GRM8, AQP3, ATP12A, PEDS1, CSF1R, MAP3K8, DIO2, XYLB, MAPK13, TUSC2, CNTNAP1,
BCR, TICAM1, MSTN, HTR2C, RND3, GJB1, DDX52, TPO, GIMAP1-GIMAP5, AGR2, MAN2B1, TPST2, PTP4A3, MRO, RUNX2, ALPL, BAZ1B, EDNRB, INPPL1, G0S2, PDE3B, GPR39, FOXN1, GRIN1, LHX8,
B3GNT6, RET, PTTG1, LIN28A, VTI1B, KRT10, SLC39A14, SQSTM1, PLIN1, TRAFD1, TNS3, VIM, ERBB3, DBN1, NTRK2, EYA3, TRAT1, AZGP1, LAMB2, MAGOH, DRD3, ARID5B, CSF1, HTR2B, GRID1,
SLC6A6, TNFSF11, SNRPN, SLC2A9, DSG4, HMGA1, EGR1, CDK6, SMPD1, IGF2BP1, OTC, PROX1, BARX2, LDB3, COL1A1, PIK3CA, ARRDC3, SAFB, FOXP3, SPTBN2, CAPN7, NCAM1, SOX3, CPAP, LATS1,
SRC, SLC40A1, CEBPA, ATN1, LGR4, RAG2, CACNA1D, IGHMBP2, IL1R1, AQP2, ZFHX3, CERS1, RUNX1, PI4K2A, PGLYRP4, RYR1, ARID4A, TIMP1, NRG1, SLC4A4, CHRNA3, GNRHR, RC3H2, CADM1, ANO1,
NEU1, CAVIN3, LIG4, HAX1, SP6, APRT, SCP2, MMP7, PLA2G6, GNRH1, CTSC, HTT, GABBR1, ZNF423, PLG, POLR2A, MEP1B, INPP5K, PTF1A, ANGPTL6, EDARADD, ST14, SLC6A1, TGM2, PANK1,
ROCK1, CSGALNACT1, KLB, ACHE, TH, STARD4, HMOX1, FKRP, PNPLA8, NPY1R, NPTN, TLR5, ATXN2, NBEA, STX11, NR0B2, AKAP9, RPL27A, GAP43, GPSM1, CENPB, RBL1, HADHB, CACNG2, MAPKAPK2,
RASD2, APOE, AR, ACSL3, KITLG, MMP14, NOS3, COL1A2, CHST14, DIO1, SPPL3, GPI, SLX4, HDAC4, ID4, SHARPIN, MEG3, HSD17B4, ACOT11, FGF21, FABP5, ANKRD11, FOXJ1, SOS1, HMX1,
WHRN, NHLH2, ASIP, TP53BP1, SERPINI2, OPRM1, ASXL1, CAV1, CLOCK, UBE2A, CCL13, ABCB11, WDTC1, GUCY2C, RYK, PTRH2, ARIH2, GPER1, PTGS2, LGMN, GHRH, SLC25A12, MAPK8, RAB6B, ESAM,
ARPC2, AIRN, CDX2, CHRM3, GSTP1, CBX2, FOS, IGFBP4, ASXL2, AQP5, SPRY4, HNRNPD, CLCN7, CELF4, IDS, TRIM32, SCIMP, PIK3C2A, GPR12, GTF2IRD1, OTX1, WDR37, ITPA, ADH1C, NEUROD4,
AEBP1, UBE3B, MARK4, SLC19A1, DEGS1, CTTN, TPH2, UBR1, LIN9, SMARCAD1, KY, PREX2, NR1D1, SYNE1, GPR21, CLK1, CHRM2, CNIH1, SLC12A6, GIGYF2, E2F4, PPARG, KCNA2, SLC27A5, EBP,
NPC1L1, RSBN1, ELF3, CYP1A1, SLC16A1, FFAR2, TTC8, IGFBP3, CACNB4, EPM2A, SPR, CTSV, VEGFA, FANCD2, DLL1, FHL1, ABCC10, ABCC9, HIPK2, LTBP3, RCAN1, NPR3, HEXA, ANXA1, RANBP1,
SOST, MYO7A, IRS2, PER2, AGER, UBR3, LEPR, RAF1, SFRP2, MPZL3, SLC7A7, CACNA2D2, HR, COL19A1, IL10, PHOSPHO1, MARK2, RSPH1, IGF2, KLF6, VCP, LIG1, GDF3, SLC6A3, BBS1,
SCGB1A1, TYRP1, PLVAP, SELENON, SOCS1, AHCYL1, EGLN1, FSHR, WWTR1, SLC6A9, NEDD4, ASPA, NME1, KAT6B, TMEFF2, MYC, TMEM119, ZC3HC1, GHSR, ATP1A3, PFDN1, TIPE2, BMP4, GRM5, BMP6,
C1GALT1, TLR2, SAT1, LHCGR, MTHFD1, PEX1, GRIA4, SLC26A5, SLC13A1, CDK4, FADS2, PAPSS2, ESYT3, MAPKBP1, SLC47A1, PRLR, ZMPSTE24, DNAJC19, JUND, APBA2, ABCA1, CMKLR2, FZD4, MDM2, ADAMTS1,
ATF2, ZFP36, PRKN, ADAM22, NPR2, DLG4, IRS4, PEG3, CRH, NPY2R, KDM3A, NOX4, AFM, DUSP6, TNFRSF11A, LRIG1, BRCA2, GARS1, DNASE1L2, VDR, PLA2G4A, OCA2, MYL11, ACAP3, KCNQ1OT1,
GRIN3B, CDKN1C, SMARCAL1, ATP2A2, CLTRN, IDUA, NPY5R, IL18, MIR205, SELP, GOLM1, DDIT3, MIR378A, ERCC1, IL15, VIPR2, PDE6B, RAPGEF3, NPC1, RYR2, PTGER1, TRAF4, SURF1, CNP, BMP5,
CSMD1, XIRP2, DLK1, ZIC1, SLC26A3, TKTL1, LMO7, HCN2, AGTR1, FMR1, DAB1, MARCHF9, PNRC2, CUL4B, DSC1, LARGE1, NDUFS4, ASPM, LIF, PTPN1, CRBN, GSTZ1, RAB27A, CEP290, FOXB1,
RB1, MIR96, SLC4A10, PEX13, LGI4, DMD, GPR22, PANK2, IGF1, TERC, GAMT, NAV2, DKK2, CASQ1, DUOX2, ARSB, ZCCHC14, ANK1, GRIA3, SOCS7, PARK7, EPC1, SIAH1, BRPF1, ETV5,
ERCC4, NR3C2, ZFX, TDP2, PIK3CG, H6PD, GRB14, MAGEL2, PITPNA, ACSL4, MARVELD2, CASR, TXNDC2, MMP9, PEX11B, CTSD, TERF2IP, GPX1, SIRT7, SLC30A5, ATXN1L, HP1BP3, SIDT2, TUBA1A, ACACB,
KRT16, MUSK, ATP8A1, INSIG1, OSMR, FEN1, ME1, RBM4, ZNF148, HNF1A, ANXA2, CRKL, IGF1R, AGA, CER1, NUAK2, PADI4, MC3R, ADRB2, FBLN1, MTF2, FIGN, TRPC1, ACTA1, ADH7,
F3, NRXN2, SYTL1, ZFAND5, MAPT, SLC7A10, CREBBP, E2F1, HTRA2, DYRK1A, GALC, SLC12A2, PRLH, NOTCH3, ZDHHC17, ADRA2B, TACR3, BCAM, GDF5, RPL24, DCR, CCNB2, SLC14A1, HIF1AN, SPTBN4,
LTA, COPS5, ANXA7, SHANK2, POLG, MCPH1, CD200, SMAD3, PLAU, DDR2, IFRD1, SIRT1, PREX1, MTERF2, TTC39B, COP1, NFKB2, RGN, DMBX1, IL4R, UTF1, RIPK1, MGAT4A, GNAZ, NDFIP1,
ALG13, CLIP2, COL10A1, AAAS, STARD13, NPB, TCEAL9, HFE, NQO1, NOS1, SNAP25, AIRE, PER1, APLNR, OTP, RNF213, TTLL1, SLC34A1, FFAR4, EPG5, CACNA1E, ERCC2, PDLIM7, ARAF, PDX1,
SNX27, ADCYAP1R1, LIFR, ESR2, PICALM, STRA6, SELE, PTPN2, TBXT, SPRED1, PREP, ACSS1, TPP2, RGS4, PIN1, TGFB2, PRF1, NGF, MTUS1, AP1G1, SRSF4, AMACR, TNNT3, SDC3, ADRB3,
BBS4, MBD5, DST, BHMT, ERVFRD-1, TWIST2, ASL, SERTAD2, FGFR3, CTSK, ATM, TPMT, SMARCA2, SMG1, LOC102724788, GNE, NOCT, CACNA1B, NPAS3, CFTR, PPM1L, LSAMP, CHD7, MYSM1, GPD2,
TRPV5, CGA, FGF23, AFG3L2, SLC35C1, KIF26A, PRCP, TGFB1, SLC25A21, MIR140, PTP4A2, TG, SGPL1, AHI1, PDE10A, SOCS6, HAMP, ABCC4, TNIP1, CPE, NOX3, CEP19, COL7A1, CRTC3, GPC3,
ACTN4, SIX1, NR1H4, ADIPOQ, SCN1A, CEACAM1, IL22, CCND1, ALPI, FANCA, IKZF2, PTHLH, PKD1, HINT1, TRPV2, PHEX, CLEC16A, HDAC2, PEA15, MSI2, KPTN, CBX6, PURA, SLC25A4, PLPPR4,
DGAT2, BSX, SACK1G, KIT, LRP6, PPP5C, COL6A3, FFAR3, KRT8, SLC12A7, HSPG2, BARHL2, RGS5, DYM, ITGA11, THRB, CLIC4, MFSD2A, IL2RA, MGP, GDF15, HIP1, NOD2, TKT, SMC3,
MATN3, CNTN1, MMUT, IGF2R, EZR, DRD2, IKBKG, KRT7, CYP20A1, WRN, SCD, TENM4, IMMP2L, RGPD1, PRX, TRAF6, CLDN7, STAT5B, CHTF18, JUN, INHBA, HTR4, TLR4, PPIB, RHOBTB3,
CC2D1A, BAMBI, NPPC, CAMKK2, CYCS, NFKBIA, EEF1A2, KRT1, GBP3, BCKDK, GPR50, RPL29, GNPTAB, LGI1, DLG2, BMAL1, SNAP47, IL2RB, GFI1, NCOA2, GNAS, DGAT1, HOXA9, HDAC6, BMP2,
PCMT1, PLAGL2, NPBWR1, MYO6, NEUROD2, CHRNE, GCK, BBIP1, TGFBI, CBY1, THBS4, PRKACA, KCNMA1, GNB5, GAL, LTB, LHX3, EPS8L1, NCOA3, GCG, HRC, PUM1, HTR1B, YIPF6, GPBAR1,
SIK3, LPIN1, CISD2, TTC7A, PAX5, RPS6KB1, BHLHE22, DHCR24, CDK2, NTS, RECQL4, ID2, EIF4EBP1, CHRM4, HAVCR2, TSHR, AGTR2, ADIPOR1, TTLL4, G6PC3, NLRP6, RUNX1T1, ADGRF5, CARTPT, HK2,
HDC, MAP1B, IL5, GSX1, CUX1, BCAT2, ITSN1, WNT2, CADPS2, RPL38, TNIK, AKAP6, IKBKE, FKBP4, HAP1, APOC3, MED30, FGFR4, PIKFYVE, FAS, GFRA2, PRKCH, SEPTIN8, FOXL2, PEX5,
DDI2, SLC3A1, GGT1, SGMS2, DERL2, CCKBR, BBS12, REN, SLC2A2, INVS, VPS54, CDK5RAP2, LAMA3, TSN, TPST1, GNAI2, EPCAM, CDKN2C, MYOZ1, MUC2, CTH, CAPN3, PSAP, PRKDC, ABL1,
EBF2, ABCA2, PLEKHA1, SLC13A5, MTMR2, SLC17A7, ATP5F1A, ITPRID2, SLC25A25, DMXL2, CCDC88A, CSF2, MACROD2, STAR, ADH5, ADD1, SST, CIDEB, PINK1, MTOR, CSPG4, INHA, NSUN2, GGA1, CD36,
PAPPA2, EDN2, UNC5C, RARG, FBXO11, SLC6A8, HMX3, FUS, PEX11A, RERE, CUL9, TBC1D1, IL1RN, HADH, GPAM, PARL, PRMT3, GAD2, BCL6, MASP1, FLT3, ING1, NCOA1, MECOM, DDO,
PTPRD, UCHL1, KL, APLP1, XIRP1, BTRC, NXN, KCNJ12, PHB2, HS6ST1, CRTC1, PFN1, CLDN1, RHBDF1, BRD2, NEIL1, NOS2, P2RX7, ADIPOR2, POPDC2, CDKN1A, INPP4A, NPY6RP, BCL2, HOXD13,
CIT, A2M, KLHDC2, USP1, CHN1, CDKN1B, AFF4, AQP1, CHD2, CUL7, ALDH5A1, CLSTN3, LMNA, COL5A3, SYPL2, HRH3, SOD2, TRAF3, LIPE, BSCL2, ACADVL, PDSS2, NAGS, GPR85, NCOR1,
BCO1, BACE1, SKIL, SLC30A8, PGLYRP2, RMI1, PTPRS, RARB, SERPINE1, MIER1, BTK, SLC17A5, MTM1, SH2B1, LMNB1, GLRA1, HAGLR, POU2AF1, PA2G4, COL2A1, VGF, LUM, GPR15, ARL6IP5, CLCN1,
MAP2, FCGR2B, GNA11, SLC10A2, ABCG1, SCN2A, TSLP, APC, CERS6, BHLHA15, RELB, RAD50, GLP1R, CDO1, MC4R, PPP1R9B, EYA4, KCNQ1, UMOD, SLC37A4, FOXO1, PRDM4, RAB8A, CYLD, OXR1,
GIPC1, ATXN7, ADCY3, CNGB1, EDA, ICAM1, NPY4R, DBI, MMP19, SLC7A1, PHF2, DSG3, KHDRBS1, NMUR2, MTRR, STAT3, INS, SCNN1B, TGM1, TRIB2, XDH, PKNOX1, MT-CO1, SFTPD, RASGRF1,
SULF2, RNF10, GATA2, DNAJC6, HSF1, SOX8, GBA1, ALMS1, EIF2AK4, SLC20A2, BAD, TNKS2, FOXP2, THOC1, ROCK2, ASNS, SIM1, CCR2, PPP1R3A, ZIC4, FGL1, KDM4D, NFIX, SLC29A1, IL2,
SBNO2, CDKAL1, RAMP3, SMOC1, APLN, OPA3, SLC6A19, EREG, PLIN2, CBX5, SOCS3, MYO5A, SLC30A7, WNT3, ATP7B, RORC, PTPN11, COL5A2, NRCAM, HRH1, ZEB1, ACOX1, CINP, FZD9, RCAN2,
NAGLU, ALOXE3, HMGB1, GLB1, SLC9A1, NKX2-3, DNAJA1, ESR1, PARVB, ITPR3, BTD, ZC3H4, EWSR1, KIF14, CCR10, CD74, NSDHL, STRBP, PRKAB2, PARP1, BAG3, NPC2, LTBP1, ACE, ADCYAP1,
SMS, EPB41L5, ACTB, PRKAR2B, FLNB, SLC4A1, SIRT3, ANGPTL2, IRS1, ATR, MCOLN1, COL4A3, CSRP3, ARPC3, EPM2AIP1, RETREG3, MRAP2, ARCN1, HMGN3, LTN1, USH1C, NLRP3, NBN, SAMD4A, PRDX3,
ELMOD1, MOGAT2, MAML1, BUB1B, HSD11B1, NR2E1, LAMP2, SELENOM, CSNK1D, CPT1C, KAT6A, WWOX, FBXW8, RC3H1, MKKS, GAN, ATF4, AVPR2, UBB, KAT2A, NCOR2, KLF3, PPP3CA, CACNA1A, TERT,
TP73, HOXC10, PDYN, SP4, AKT1, UCHL3, COL12A1, XPNPEP1, RAI1, AKT2, PNPLA2, APP, CNOT3, CBL, GHR, OTUD7B, SERF1A, PCDH18, NFE2L2, NACA, KCNJ16, PHYH, DACT3, FOXS1, NEB,
TAX1BP1, LRP5, KCNA3, VIPR1, ATRX, CELF1, PLA2G1B, GRB10, HOXC13, COL4A5, SGMS1, PMCH, BGN, PRKCD, PIP4K2B, RGS7, GUCY1B1, GRIK1, AGT, IAPP, RRM2B, ADA, NRAS, RLN1, PDPK1,
SCYL1, AIFM1, MYH4, NR2C2, CERS3, E2F3, FTO, CLCF1, TUB, PAX7, PDE4D, PCSK1N, SYTL4, GFAP, GRIA2, SLC2A8, REV1, PPP1R13L, GNPAT, DOCK7, COQ9, KMT2A, HEXB, SIRPA, FGF10,
PEX7, XPA, EGFR, POMC, KRT6B, BRS3, DSE, NLRC3, LMF1, SLC38A10, THBS3, PGLYRP1, PTPN14, CYBB, LIN7C, ANKH, SELENOP, SERPINA12, CCDC80, VLDLR, JAK1, TRAM2, PGF, SLC24A4, SLITRK6,
GRM1, PHOX2A, CYP19A1, SETD5, SLC19A3, GIMAP6, UNC79, HYDIN, BDNF, ATXN1, SPRN, KCNJ11, MCU, PCSK1, PYY, ENTPD5, PPP1R3B, STK40, ALS2, IBSP, APOBEC2, TP53, TRPC3, PCNA, IL6ST,
H19, FABP2, RASSF2, L1CAM, MAFG, LIPA, PDXK, DEDD, ZMIZ2, ZDHHC13, PRKG2, PLSCR3, KLF7, ITGB1, MAD2L2, RLN3, SHANK3, CLPS, NIPBL, SLC27A4, KCNJ10, RPS6KA3, TCIRG1, MECP2, COX6A1,
ELOVL4, LAMA2, KMT5B, SKP2, SNX5, NTF3, NTSR1, OPA1, GNAO1, ARHGAP1, CTF1, BRAF, CTSF, LEP, BBS5, GABRA1, MTHFR, B3GNT5, ITGB1BP1, DAAM2, ZIC5, SPINK1, TYK2, SLC11A2, PAPPA,
LPL, GIT1, THRA, STK36, TRPV1, NEUROG3, PTGES3, CLCN3, GDF6, DRD1, TWSG1, STC2, CLPP, BSG, INSR, MEFV, SCNN1G, BLOC1S6, AHSG, CORIN, DBNL, TP53INP1, AKR1B1, ATP7A, USP14,
AP3S2, RDH16, MYH1

Link: http://www.informatics.jax.org/searches/Phat.cgi?id=MP:0001259
